hair arrector pili muscle
Mus musculus, Alliance of Genome Resources curated wild-type expression

Identifier: EMAPA:26775
Parent terms: is a integumental system muscle
Aspect: anatomical structure

Genes expressed here (1):
- Ncam1 (neural cell adhesion molecule 1): (TS26, immunohistochemistry) PMID:9815282; (TS28, immunohistochemistry) PMID:9815282; 1 more
